BOS complex subunits
Homo sapiens, HGNC gene groups

The function of the BOS complex remains unknown, but is thought to act as a scaffold for recruitment of the remaining multipass components. Together, these factors create a protected lipid cavity behind Sec61 to facilitate multipass membrane protein insertion and folding. References: PMID:32820719, PMID:38866426, PMID:36261522, PMID:39173640.

Identifier: HGNC group 3736
Parent terms: subgroup of Multi-pass translocon complex subunits

Members (5):
NCLN, NOMO1, NOMO2, NOMO3, TMEM147
